Organism: Mus musculus
Source: Alliance of Genome Resources curated wild-type expression
Aspect: anatomical structure

Genes expressed here (6):
- Six3 (sine oculis-related homeobox 3): (TS27, RNA in situ) PMID:15973738
- Fgf3 (fibroblast growth factor 3): (TS27, RNA in situ) PMID:19544582
- Shox2 (SHOX homeobox 2): (TS27, RNA in situ) PMID:25528224
- Epha7 (Eph receptor A7): (TS27, immunohistochemistry) PMID:10495276
- Plcb4 (phospholipase C, beta 4): (TS27, immunohistochemistry) PMID:17436294; (TS28, immunohistochemistry) PMID:17436294
- Foxp2 (forkhead box P2): (TS28, immunohistochemistry) PMID:21935935; (TS27, immunohistochemistry) PMID:21935935

Further genes annotated to more specific terms (6):
Elmo1, Acp2, Elmo2, Elmo3, Pcdh10, Aldoc

Structure: cerebellar hemisphere
Identifier: EMAPA:35218
Parent terms: part of cerebellum
Child terms with annotated genes: flocculus (5); cerebellum hemisphere lobule (3); copula pyramidis (1); paraflocculus (6)
